Organism: Homo sapiens
Source: miEAA, GO Annotations indirect mature

microRNAs (69):
hsa-miR-520b-3p, hsa-miR-4503, hsa-miR-5001-3p, hsa-miR-512-3p, hsa-miR-1261, hsa-miR-5004-3p, hsa-miR-520e-3p, hsa-miR-302c-3p, hsa-miR-20a-5p, hsa-miR-373-3p, hsa-miR-520g-3p, hsa-miR-218-5p, hsa-miR-660-3p, hsa-miR-106b-5p, hsa-miR-186-3p, hsa-miR-6742-3p, hsa-miR-93-3p, hsa-miR-526b-3p, hsa-miR-7151-3p, hsa-miR-1343-3p, hsa-miR-150-5p, hsa-miR-302a-3p, hsa-miR-20b-5p, hsa-miR-10a-5p, hsa-miR-6783-3p,
hsa-miR-3201, hsa-miR-372-3p, hsa-miR-4438, hsa-miR-106a-5p, hsa-miR-302e, hsa-miR-302b-3p, hsa-miR-766-3p, hsa-miR-2861, hsa-miR-3194-3p, hsa-miR-629-5p, hsa-miR-520h, hsa-miR-520a-3p, hsa-miR-6792-5p, hsa-miR-6506-5p, hsa-miR-129-5p, hsa-miR-6852-5p, hsa-miR-4791, hsa-miR-302d-3p, hsa-miR-4731-5p, hsa-miR-6791-3p, hsa-miR-6839-3p, hsa-miR-6747-3p, hsa-miR-6778-3p, hsa-miR-127-5p, hsa-miR-8068,
hsa-miR-6796-3p, hsa-miR-6504-3p, hsa-miR-6836-3p, hsa-miR-1-3p, hsa-miR-5589-5p, hsa-miR-7158-5p, hsa-miR-3116, hsa-miR-519d-3p, hsa-miR-939-3p, hsa-miR-520d-3p, hsa-miR-6829-3p, hsa-miR-520c-3p, hsa-miR-17-5p, hsa-miR-619-5p, hsa-miR-483-3p, hsa-miR-93-5p, hsa-miR-7850-5p, hsa-miR-5089-5p, hsa-miR-661

microRNA set: internode region of axon (GO:0033269)
